Organism: Homo sapiens
Source: Enrichr library Rummagene transcription factors
Set type: gene sets mined from supplementary tables of open-access papers
Resource: https://rummagene.com/

Genes (1001):
CHD2, FGF22, ADD1, FZD4, FRMD3, TCF25, CCND1, RMC1, PTPRD, H2AC4, FRAT2, PSPH, CNNM2, MERTK, CCT8, CNOT1, FAM107B, COPS2, PCNA, H4C13, IGFBP2, ABL1, MEF2A, COMMD3-BMI1, ACTG1,
ARG2, ACTR1A, RIN1, AKR7A3, ELL, SORT1, ANK2, KCNA5, EIF3K, CXXC1, PKIA, ACADM, EGFR, ARL15, DDX24, TNKS2, ALOXE3, DLG2, PSMB8, CUL3, IRAG2, SUMO3, LIMA1, MAZ, AMBRA1,
AVIL, H4C8, ELAVL1, BAG5, FARSB, SEMA4F, CLTC, NCOR1, CRK, HIF1A, CDR2, PPFIA2, ALDH1B1, MCHR1, KAT5, CAV2, BCL7B, KLC2, PSMA4, NEDD4L, JARID2, TBP, MAP2K4, ALAS1, CACNA1A,
AACS, HIP1, MIA2, ERFE, DND1, ECT2, CETN3, MST1L, LRRK2, EPHA4, NFIX, MRPL53, DDB1, H4C16, AURKB, ARCN1, SRPK1, MBD3, CHMP5, NCOR2, KCTD13, H3C14, THOC1, COBL, MKRN2,
CALU, CTDSPL2, MAP6, DLG1, PPP1CA, SORCS1, DDX6, YJU2, RIOK3, ABI2, CA10, NCBP2, BCDIN3D, HSP90AB1, CCDC71, OTUB1, GGA3, CDC16, CAND1, DHX30, ADAR, RUVBL2, DDX56, PPM1G, H3C13,
DYM, SUPT16H, CASP3, GDE1, DDX21, EP400, IL17RD, SMAD6, FASTKD5, KPTN, AGPAT3, HMG20A, AKAP5, CELSR3, HDAC5, H4C2, B3GNT4, ACTN1, ARID1A, FCGRT, TRIM32, SKP2, H4C4, NSUN2, PPM1A,
ACTB, IPO8, ASTN2, CTAGE1, ITCH, DRG1, OGT, CPLX1, DEDD, MRPS14, ANGPT2, HPS1, RBM4, DHX8, CKB, ACACA, CTNND2, CAMTA1, PTPN1, COPS7B, ANGPT1, CTDSP2, TFAP4, HMOX2, SETD7,
CRIM1, DAB1, CANX, CACNA1C, CTAGE4, RAD23A, BCCIP, NGF, IQGAP1, CCT5, ARID1B, CCDC66, RUNX1T1, LRPPRC, TUBA1A, ASB7, RCL1, DHX9, FANCL, AARSD1, AMACR, NDUFS3, AKAP13, MAGI3, APP,
CDC14B, LRRTM2, MAGI2, DDOST, MAPK10, ATN1, FOXM1, CLINT1, DDX17, PRKDC, FGFR1, EP300, NUP50, CARM1, CAPN1, JRK, ESRRG, CFB, H4C3, CBFA2T3, IL6R, ELAC2, RETSAT, VAC14, NVL,
CHMP1A, FAF1, ALDH1A1, ARID5B, ARHGEF4, MAP3K5, CDC20, ETF1, CENPL, ALDH2, ATP6V1D, PNMT, CAMK2D, BLOC1S1, H4C6, SUPT7L, TERF2, CUL2, NCKAP1, SLC2A5, CTBP1, SCAF1, SMARCB1, E4F1, BOD1L2,
CRABP2, NECAP1, STX1A, CTSS, ASNS, CHMP6, RYK, MAP3K7, MATR3, RBM4B, ZBTB8B, DHDH, CTTNBP2NL, PALB2, ANKRD37, KLC4, TAF1L, PXN, ING5, ALG6, PDK1, MKKS, AGL, MT1X, MAP2K3,
PAK2, PSMA2, TPTEP2-CSNK1E, PSMD13, HNRNPC, HLTF, SNRNP200, PRMT1, ECD, PRKAR2A, CASP6, SMAD4, EPOR, ACTR10, NRXN1, NOTCH1, PRKRA, MTR, HINT1, PGAM4, C1QBP, PALM2AKAP2, YWHAQ, CBX1, SPOUT1,
RASSF1, DVL3, CSNK1A1, MRPL3, EMILIN1, SRP9, CAPN7, BSG, PMP22, TGFBR2, CDC37, MAGI1, MCM10, PLK1, CSMD3, RNF11, CYTH3, CELSR2, GFM2, EIF3D, GART, CD276, C1QB, TUBA1B, NHSL3,
DCTN2, GNL3, GYS1, LNX1, SLAIN2, CTAGE9, CPSF6, HSPA5, LRP1, BACE1, RABEPK, KIF2C, LDB1, F3, PIK3R2, NSUN5P2, PPP2R2B, DPH2, SHC1, FGF18, EEF2, KLHDC8B, PDIA3, ADARB2, CA2,
SORBS2, FGF12, MINDY1, MANBA, IKBKG, OPRL1, GABBR1, SNAP23, DPP10, SPTAN1, ARID2, ENG, MELTF, ATXN7, PHKG1, CCNA2, ACVR1B, RHBDD3, HSPA9, PINK1, DAPK1, RBM5, MBD6, MAP4K5, AMPD2,
SMARCD1, ABLIM1, CEP170, PGAM1, INPP5K, PPP2CA, GORASP2, AP2M1, TCF24, SP1, CLIC1, MRPL15, THRAP3, CDC42EP4, PRKAA1, CUTA, CACYBP, FHL3, GAPDH, CAPZA2, KHK, LARP4B, USP7, HNRNPCL4, CCDC93,
PARP4, MAPK8, TAP1, PSMA7, ATP1B3, H3C2, ZNF250, KLHL7, BCAR1, KCNMA1, BNIP3, MMP15, INO80, RXRB, POLR3A, LMAN2L, TLE5, MGRN1, RASGRF1, PSMD8, BOD1, ACVR2B, KHDRBS3, DLGAP2, RANBP1,
SELENOH, MYO5B, TGFB1, EXOSC1, NDUFA6, CLU, BBS1, ANKRD27, ADRM1, H4C14, PLA2G7, RFFL, AHCY, NOL9, LIG1, PTGES3L-AARSD1, RNF20, FGF5, SIN3A, NUP93, PLRG1, IBTK, GAL3ST1, CREBZF, ATP5F1A,
HSP90B1, COPS6, HEXA, TMED10, CHSY3, GIPC1, EBNA1BP2, CFD, ALDOA, SAMM50, CTR9, BARD1, GABBR2, CCR1, SAFB2, MCM3, EIF4EBP3, CSE1L, GTF3A, CCT4, CPSF1, COPS3, CEP164, GPC1, HSP90B2P,
DPH1, UBE2I, PRPF31, SOCS1, CALM2, SDC1, GNL1, ATF6, TIRAP, KCMF1, RETREG2, ETV6, BTRC, DHX15, RPA2, PCDHA4, MAP1LC3A, CPEB1, NUPR1, SQSTM1, CTNND1, DDR2, H4C15, ERLIN1, RIPOR1,
TNS1, NUP43, PRDX6, MBD1, PPP3CA, DDX23, CHMP4B, CCDC47, RABEP1, CHMP4BP1, THRA, PSMA1, CDH4, SEC23A, LIG4, LIPE, PDLIM2, PRSS23, IL6ST, PSMC6, CREB1, SAAL1, MAX, H4C5, MTA2,
TRAF6, ARHGAP25, AKTIP, HSPA1L, MED4, OTUD4, BCKDK, LIN37, MAFB, BCL11B, FLI1, ERAP1, PTK2, PBRM1, POLR2A, TCF12, MDM2, CALM1, CRELD1, PTPRG, DCP1B, ANKRD28, PRKCQ, ATF2, ARL6IP6,
NDUFA13, TCF4, NXF1, PCGF1, ABCB6, H3C15, AKR7A2, NDUFS1, TAF1, STK16, FZR1, NEUROD1, E2F3, SPTBN1, ISL1, RBPMS, KIF2A, EWSR1, CCT6A, MAPRE2, C1QA, INSR, HS2ST1, CDH2, PAXIP1,
DDX5, ILF2, RBM39, HPS5, SCNM1, CRKL, NCBP2L, KIF23, LATS1, KEAP1, LNX2, INSM1, SYT1, DOC2A, SV2C, YWHAE, BPTF, RBL2, UBR1, DERL1, KDM5A, BBOX1, ACTR2, VPS72, RANBP2,
CACNG4, PARVB, NCOA2, CSMD2, TIAM1, CEP70, HGS, GLUL, ABCB1, FURIN, DDN, RCVRN, BTD, XPO1, RNF123, NUDT21, CABLES1, GALNT2, FBXL12, RANBP3, PLD2, AASS, USP32, TP53, PEX5,
DISP3, CDC42SE1, HSD17B14, CAPG, SMARCA4, DNAJC19, FNDC4, QRICH2, LRRC4B, DFFA, CTSO, CTAGE8, LACTB2, PTBP1, HBP1, CCDC8, BRMS1, TLN2, PSMC2, SEMA3F, FAM169A, PRKACA, VPS53, EPHB2, CDC14C,
LMO3, HSP90AB3P, USHBP1, KYAT1, KIDINS220, H4C9, PRRX1, H2BC13, JAK1, GPN1, PTPRK, CDK5RAP3, GLT8D1, MINK1, OLA1, HSPA12A, CCDC12, JUN, BMP2, SMAD3, GSK3B, GATAD2B, GNAI2, KRT33A, IRF3,
COPB1, MMACHC, SLC1A3, BCL2, EYA2, EEF1A2, WASHC3, MEGF10, ALS2, ISCA1, MLST8, TJP1, MAP3K12, EHMT2, CFL1, CTAGE6, MAPK14, LYAR, PSME3, GPSM1, KRT5, ARMC8, ALDH3B1, FYN, ATP5F1B,
FBXL17, BMPR1B, H4C11, MYB, LPIN1, TCP1, ARIH1, MDH2, DNAJA1, PLCG1, RASGRP3, CDR2L, ACACB, H4C12, CDC6, PSMG2, SURF4, STAT3, C1QC, ANGEL1, POU3F2, DDT, TARBP2, CAVIN1, ASB16,
C1QL1, CBS, NNT, MACROD2, SH3GL2, NTRK3, LZTR1, MLF1, NOLC1, PSMF1, LRP6, ATP6V1A, RYR2, FNDC3A, TOP1, NBAS, PPFIA1, SEH1L, CBX5, HTT, PSMA3, MRPL11, DDX27, ATXN7L2, CREBBP,
ARHGEF6, UBA2, TMEM182, FHIT, ATP6V0D1, ALDH3A2, FAF2, MECP2, EDEM1, RBBP5, EXOC4, RPS5, CNTN1, NRBP1, MT2A, SLC29A1, CGNL1, ZNF202, CYLD, USP33, GMFB, SPACDR, HARS1, PRKAR1A, NSUN5,
EIF4EBP1, PFKFB2, KLHL20, GAPDHS, MEF2C, DSCAML1, HNRNPCL1, ANKMY2, UBQLN4, PGM1, SUZ12, EIF4E, SNAP25, TBL1XR1, DDTL, CREB3L2, CAPRIN1, CSNK2A1, AP2B1, NSF, ADCYAP1R1, CNTNAP4, RAPGEF2, RXRA, CDC5L,
PCDH1, AMPH, HSPA8, PTPN5, PRPS1, CYC1, ERH, PJA1, C1QTNF1, PSMA6, LNPEP, ALG5, HNRNPCL2, SF3A3, FOXO1, MAP1LC3B2, CPT1C, COPS9, GTF2B, KIF3A, GOLGA2, ATP1B2, MED13, CTCF, TULP3,
MAST1, ARHGAP21, DAP3, EIF6, SYT2, LIMD2, CLASP2, PHLDA2, DUSP16, PKN2, E2F4, EPS15, BAZ1B, NRIP1, RPS6KB1, MST1, CDK2, NEDD8, LSAMP, CSNK2A3, PLEKHB2, ABCF3, ITPR1, ACIN1, MPZ,
EPAS1, TMEM25, EXOC2, APC, DOK6, PSEN1, SGO1, NT5DC2, RND2, CKAP5, ANP32E, NDUFA10, CFAP298, UBE2K, ADPGK, GOLM1, FICD, NOB1, GRTP1, CTAGE15, EEA1, RING1, HDAC4, ROBO2, ACVRL1,
STAT1, ACTN4, CCDC6, SEPTIN9, B2M, GLIS2, BRCA1, PSMA5, PSMD14, ATRN, NCSTN, LCOR, APOC2, EFHC1, COX15, GRB2, H2AC8, PSIP1, WAC, KHDRBS1, CPOX, PARG, OAZ1, KAT2A, ATXN3,
ARRB1, CLCN2, MAPK1, CNN2, HSPA4, CHD7, KIF3C, SKI, S100A10, USP6, PSMB3, MEN1, CCDC121, SRPK2, PGS1, MDK, PDGFRB, EPM2A, LYRM7, TRIM23, RRAS2, ILF3, FUT1, NUBP2, SPRED1,
MTMR10, CSNK1E, ANK3, DGKB, PACSIN1, MAD1L1, CAD, COL15A1, FARP1, BSCL2, AAMP, IFRD2, MAN1C1, SULT2B1, IGFBP1, ABI1, CCDC9B, AIM2, ANKS1B, FUS, PAG1, CASP2, MAP1A, CUL1, SART3,
MAPK9, BMI1, KCNJ5, HSD17B8, CTNNA1, NOP56, MMS19, RAE1, PSAP, CTNNB1, MYH9, CUL7, CBFB, ATXN1, TRIM2, NDUFA2, HNRNPU, KIF5B, ARL8B, NCOA6, YWHAB, NPLOC4, DTWD2, H1-4, NF1,
FAM3A, H4C1, STAU1, CLEC11A, PTPN11, PRKCB, RHOC, HDAC9, MYO1C, APEX1, DMXL2, ENO1, H2BC11, RPA1, RCHY1, PARP1, MAP1LC3B, OBSL1, MAT2A, DPY30, DDX1, EAF2, MRPS22, CYB5R2, AKR7L,
TBC1D20

Set: PMC7771094-12920 2020 832 MOESM5 ESM.txt--ATF2 ATF2
Study: PMC7771094
